Death-associated protein kinase 3 (DAPK3)
Therapeutic Target Database, literature-reported target

Gene: DAPK3
Synonyms: Zipper-interacting protein kinase; ZIPK; ZIP-kinase; MYPT1 kinase; DAP-like kinase; DAP kinase 3
Class: Kinase
EC number: EC 2.7.11.1
Function: Involved in the regulation of smooth muscle contraction. Regulates both type I (caspase-dependent) apoptotic and type II (caspase-independent) autophagic cell deaths signal, depending on the cellular setting. Involved in regulation of starvation-induced autophagy. Regulates myosin phosphorylation in both smooth muscle and non-muscle cells. In smooth muscle, regulates myosin either directly by phosphorylating MYL12B and MYL9 or through inhibition of smooth muscle myosin phosphatase (SMPP1M) via phosphorylation of PPP1R12A; the inhibition of SMPP1M functions to enhance muscle responsiveness to Ca(2+) and promote a contractile state. Phosphorylates MYL12B in non-muscle cells leading to reorganization of actin cytoskeleton. Isoform 2 can phosphorylate myosin, PPP1R12A and MYL12B. Overexpression leads to condensation of actin stress fibers into thick bundles. Involved in actin filament focal adhesion dynamics. The function in both reorganization of actin cytoskeleton and focal adhesion dissolution is modulated by RhoD. Positively regulates canonical Wnt/beta-catenin signaling through interaction with NLK and TCF7L2. Phosphorylates RPL13A on 'Ser-77' upon interferon-gamma activation which is causing RPL13A release from the ribosome, RPL13A association with the GAIT complex and its subsequent involvement in transcript-selective translation inhibition. Enhances transcription from AR-responsive promoters in a hormone- and kinase-dependent manner. Involved in regulation of cell cycle progression and cell proliferation. May be a tumor suppressor. Serine/threonine kinase which is involved in the regulation of apoptosis, autophagy, transcription, translation and actin cytoskeleton reorganization.

Drugs by highest clinical status
Investigative: URMC-099 (inhibitor)
